Set: fasting hypoglycemia
Species: Homo sapiens
Database: Harmonizome dataset GWASdb SNP-Phenotype Associations
Link: http://jjwanglab.org/gwasdb/gwasdb2/gwasdb2/go_trait/HP:0003162
Set type: phenotype
Association: gene-phenotype associations by manual GWAS curation
Measurement: genetic association by data aggregation from genome-wide association and other genetic association studies

Genes (55):
G6PC2, MTNR1B, GCKR, SLC30A8, ABCB11, MRPL33, CRY2, ARAP1, TCF7L2, GLIS3, FADS1, DPYSL5, GCK, ADCY5, MADD, SLC2A2, YKT6, PCDH9, ZMAT4, GRB10, SUGCT, CFAP44, RREB1, NOSTRIN, NR3C2,
SORL1, IGF2BP2, CTNNA2, TMEFF2, TNNI3, CDC5L, ADCY2, DDC, LOC728755, KDM2B, FOXN3, MGST3, PLXNA2, MAGI3, PRDM5, CREB5, TMED7-TICAM2, PPP2R2C, CNTNAP2, SH3RF2, BBOX1, PRR16, PDE6C, FLVCR1, NRG1,
SLC13A1, PVT1, ESRRG, ROBO2, TRAPPC9
